GO term: cornified envelope
Species: Canis lupus familiaris
Database: Gene Ontology annotations
Description: A type of plasma membrane that has been modified through addition of distinct intracellular and extracellular components, including ceramide, found in cornifying epithelial cells (corneocytes).
Identifier: GO:0001533
Parent terms: is a plasma membrane
Aspect: cellular component
Evidence codes: IBA biological aspect of ancestor; IEA electronic annotation

Genes annotated directly (3):
- CNFN (cornifelin): is active in, IBA | located in, IEA
- FLG (filaggrin): is active in, IBA | located in, IEA
- RPTN (repetin): is active in, IBA | located in, IEA

Genes annotated directly: is active in, IEA | located in, IEA (4):
- ANXA1 (annexin A1)
- EVPL (envoplakin)
- PKP1 (plakophilin 1)
- PKP3 (plakophilin 3)

Genes annotated directly: located in, IEA (11):
A0A8I3PRP9, A0A8I3PZ76, CST6, CSTA, CYSRT1, DSP, KAZN, KRT10, LOC119863999, PI3, PPL

Genes annotated directly: is active in, IEA (7):
CASP14 KRT75 SERPINB2 SERPINB12 KRT77 CAPN1 NUCLEOLIN
